Organism: Homo sapiens
Source: DSigDB
Evidence: text mining of abstracts

Genes named with it (3):
- HBB (hemoglobin subunit beta): PMID 24561488, 24843714, 24843762, 20025554, 20667563, 24068868
- INS (insulin): PMID 23414242, 22994875, 24431911, 20205490, 22364261, 23782587
- GCG (glucagon): PMID 23414242, 23525426, 23525426, 23782587, 23782587, 23782587

Compound: voglibose
